Organism: Mus musculus
Source: MSigDB 2026.2.Mm, GO biological process

Members (196):
Adipor1, Agap2, Ager, Agtr1a, Arl2bp, Bcl3, Brd2, C1qtnf4, Calm1, Calm2, Calm3, Camk2a, Cav1, Ccl5, Cd40, Cdk5, Cdk5r1, Cish, Clcf1, Clec12b, Cnot7, Cntf, Cpap, Crlf1, Crlf2,
Crlf3, Csf1r, Csf2, Csf2ra, Csf2rb, Csf2rb2, Ctf1, Ctf2, Ctr9, Cxcl5, Cyp1b1, Dab1, Dot1l, Egf, Elp2, Ep300, Ephb2, Epo, Erbb4, Ercc6, F2r, Fam3c, Fer, Fgfr3, Fyn,
Gadd45a, Gbp7, Gfra2, Ggnbp2, Gh, Ghr, Gusb, Hamp, Hes1, Hes5, Hgs, Hmga2, Hpx, Ifnar1, Ifnar2, Ifnb1, Ifng, Ifngr1, Ifnl2, Ifnl3, Igf1, Il10, Il10ra, Il10rb, Il12a,
Il12b, Il12rb1, Il12rb2, Il13, Il13ra1, Il15, Il15ra, Il18, Il2, Il21, Il22, Il22ra2, Il23a, Il23r, Il24, Il2rg, Il3, Il31ra, Il4, Il4ra, Il5, Il5ra, Il6, Il6ra, Il6st,
Il7r, Il9, Isl1, Jak1, Jak2, Jak3, Kit, Lck, Lep, Lepr, Leprot, Lif, Loxl3, Mgat5, Mir301, Mst1, Naglu, Neurod1, Nf2, Nlk, Nmi, Notch1, Nrtn, Osm, Parp14,
Parp9, Pecam1, Pias1, Pias2, Pias3, Pias4, Pibf1, Pigu, Pkd1, Pkd2, Pparg, Prl, Prl2a1, Prl2b1, Prl2c1, Prl2c2, Prl2c3, Prl2c5, Prl3b1, Prl3c1, Prl3d1, Prl3d2, Prl4a1, Prl5a1, Prl6a1,
Prl7a1, Prl7a2, Prl7b1, Prl7c1, Prl7d1, Prl8a6, Prl8a8, Prl8a9, Prlr, Prmt2, Ptk2b, Ptk6, Ptpn2, Ptprc, Ptprd, Ptprt, Rac1, Ret, Sac3d1, Sh2b3, Socs1, Socs2, Socs3, Socs5, Stat1,
Stat2, Stat3, Stat4, Stat5a, Stat5b, Stat6, Stra6, Tbx1, Tgfb1, Thpo, Tlr2, Tnf, Tnfrsf18, Tnfrsf1a, Tnfsf18, Traf3ip1, Tslp, Tyk2, Usp1, Vhl, Wdr48

Gene list: GOBP_CELL_SURFACE_RECEPTOR_SIGNALING_PATHWAY_VIA_STAT
cell surface receptor signaling pathway via STAT
Exact source: GO:0097696
